regulation of phosphoprotein phosphatase activity (GO:0043666)
Drosophila melanogaster, FlyEnrichr library GO Biological Process 2018

Set type: genes annotated to a Gene Ontology biological process

Genes (21):
- I-3 (Inhibitor-3)
- PPP1R15 (Protein phosphatase 1 regulatory subunit 15)
- Ste:CG33242 (Ste:CG33242)
- CG12620 (uncharacterized protein)
- Ste:CG33244 (Ste:CG33244)
- CG13994 (uncharacterized protein)
- Ste:CG33246 (Ste:CG33246)
- endos (endosulfine)
- Ste:CG33243 (Ste:CG33243)
- Ste:CG33247 (Ste:CG33247)
- I-2 (Inhibitor-2)
- Ste:CG33237 (Ste:CG33237)
- gwl (greatwall)
- Ste:CG33240 (Ste:CG33240)
- Ste:CG33238 (Ste:CG33238)
- Ste:CG33239 (Ste:CG33239)
- Ste:CG33245 (Ste:CG33245)
- CG9578 (uncharacterized protein)
- Ste:CG33236 (Ste:CG33236)
- Ste:CG33241 (Ste:CG33241)
- CG6380 (uncharacterized protein)
